GO term: positive regulation of protein localization to phagocytic vesicle
Species: Mus musculus
Database: Gene Ontology annotations
Description: Any process that activates or increases the frequency, rate or extent of protein localization to phagocytic vesicle.
Identifier: GO:1905171
Synonyms: positive regulation of protein localisation in phagocytic vesicle; positive regulation of protein localisation to phagocytic vesicle; positive regulation of protein localisation to phagosome; positive regulation of protein localization in phagocytic vesicle; positive regulation of protein recruitment to phagosome; up regulation of protein localisation in phagocytic vesicle
Parent terms: is a positive regulation of protein localization; is a regulation of protein localization to phagocytic vesicle
Regulates: positively regulates protein localization to phagocytic vesicle
Aspect: biological process
Evidence codes: IMP mutant phenotype

Genes annotated directly (3):
- Zdhhc5 (zinc finger, DHHC domain containing 5): involved in, IMP PMID:31649195
- Rab34 (RAB34, member RAS oncogene family): involved in, IMP (has input Unc13b; occurs in macrophage; part of phagosome maturation) PMID:23197834
- Syt11 (synaptotagmin XI): involved in, IMP (regulates transport of Cybb; occurs in macrophage; regulates transport of Lamp1; occurs in macrophage) PMID:23303671
